# muscle alpha-actinin binding

Organism: Homo sapiens
Source: Gene Ontology annotations
Aspect: molecular function
Evidence codes: IBA biological aspect of ancestor; IEA electronic annotation; IPI physical interaction; ISS sequence or structural similarity; TAS traceable author statement

Binding to muscle isoforms of actinin. Muscle alpha-actinin isoforms are found in skeletal and cardiac muscle and are localized to the Z-disc.

Genes annotated directly (7):
- LDB3 (LIM domain binding 3): enables, IBA; IEA
- MYPN (myopalladin): enables, IPI with ACTN2 PMID:11309420; IPI with ACTN3 PMID:11309420; IEA
- NRAP (nebulin related anchoring protein): enables, ISS; IEA
- PALLD (palladin, cytoskeletal associated protein): enables, TAS PMID:16125169; IEA
- PKD2L1 (polycystin 2 like 1, transient receptor potential cation channel): enables, IPI with ACTN2 PMID:17944866; IBA
- SYNPO2 (synaptopodin 2): enables, ISS; IEA
- TTN (titin): enables, IPI with ACTN2 PMID:9501083

Genes annotated directly: enables, IBA (7):
- PDLIM1 (PDZ and LIM domain 1)
- PDLIM2 (PDZ and LIM domain 2)
- PDLIM3 (PDZ and LIM domain 3)
- PDLIM4 (PDZ and LIM domain 4)
- PDLIM5 (PDZ and LIM domain 5)
- PDLIM7 (PDZ and LIM domain 7)
- PRICKLE4 (prickle planar cell polarity protein 4)

Identifier: GO:0051371
Parent terms: is a alpha-actinin binding
